# abnormal Langerhans cell physiology

Organism: Mus musculus
Source: Mouse Genome Informatics, Mammalian Phenotype annotations of single-gene genotypes

atypical or failure of normal function of the stellate dendritic cell of myeloid origin, that appears clear on light microscopy and has a dark-staining, indented nucleus and characteristic inclusions (Birbeck granules) in the cytoplasm; Langerhans cells are found principally in the stratum spinosum of the epidermis, but they also occur in other stratified epithelia and have been identified in the lung, lymph nodes, spleen, and thymus

Genes whose perturbation gives this phenotype (16):
- Sucnr1 (succinate receptor 1): Sucnr1<tm1Dgen>/Sucnr1<tm1Dgen> PMID:18820681
- Csf1 (colony stimulating factor 1 (macrophage)): Csf1<op>/Csf1<op> PMID:16444257
- Il17a (interleukin 17A): Il17a<tm1Yiw>/Il17a<tm1Yiw> PMID:12354389
- Mmp9 (matrix metallopeptidase 9): Mmp9<tm1Tvu>/Mmp9<tm1Tvu> PMID:11970978
- Ifng (interferon gamma): Ifng<tm1Ts>/Ifng<tm1Ts> PMID:16818748
- Tub (TUB bipartite transcription factor): Tub<tub>/Tub<tub>
- Mitf (melanogenesis associated transcription factor): Mitf<mi-vit>/Mitf<mi-vit> PMID:3578491
- Fscn1 (fascin actin-bundling protein 1): Fscn1<Gt(OST124903)Lex>/Fscn1<Gt(OST124903)Lex> PMID:21263068
- Ptger4 (prostaglandin E receptor 4 (subtype EP4)): Ptger4<tm1Sna>/Ptger4<tm1Sna> PMID:12740571
- Il10 (interleukin 10): Il10<tm1Cgn>/Il10<tm1Cgn> PMID:9886396
- Ccr2 (C-C motif chemokine receptor 2): Ccr2<tm1Ifc>/Ccr2<tm1Ifc> PMID:16444257
- Xpa (xeroderma pigmentosum, complementation group A): Xpa<tm1Tnka>/Xpa<tm1Tnka> PMID:8751968
- Sirpa (signal-regulatory protein alpha): Sirpa<tm1Nog>/Sirpa<tm1Nog> PMID:15034021
- Csf1r (colony stimulating factor 1 receptor): Csf1r<tm1Ers>/Csf1r<tm1Ers> PMID:16444257
- Il21r (interleukin 21 receptor): Il21r<tm1Day>/Il21r<tm1Day> PMID:19075398
- Ahr (aryl-hydrocarbon receptor): Ahr<tm1Bra>/Ahr<tm1Bra> PMID:19454665

Identifier: MP:0005362
Synonyms: abnormal Langerhans cell function
Parent terms: is a abnormal dendritic cell physiology
